Organism: Homo sapiens
Source: DisGeNET, curated associations
Class: Disease or Syndrome

Associated genes (5):
- PTEN (phosphatase and tensin homolog): score 0.33; CTD; 1 papers
- CDKN1C (cyclin dependent kinase inhibitor 1C): score 0.30; CTD; 1 papers
- CSRP1 (cysteine and glycine rich protein 1): score 0.30; CTD; 1 papers
- DDX1 (DEAD-box helicase 1): score 0.30; CTD; 1 papers
- CELSR2 (cadherin EGF LAG seven-pass G-type receptor 2): score 0.30; CTD; 1 papers

Disease: Atypical Endometrial Hyperplasia
UMLS: C0349579
